# positive regulation of C-C chemokine receptor CCR7 signaling pathway

Organism: Macaca mulatta
Source: Gene Ontology annotations
Aspect: biological process
Evidence codes: IEA electronic annotation

Any process that activates or increases the frequency, rate or extent of C-C chemokine receptor CCR7 signaling pathway.

Genes annotated directly (1):
- TREM2 (triggering receptor expressed on myeloid cells 2): involved in, IEA

Identifier: GO:1903082
Synonyms: positive regulation of C-C chemokine receptor CCR7 signalling pathway; up regulation of C-C chemokine receptor CCR7 signaling pathway; up regulation of C-C chemokine receptor CCR7 signalling pathway; up-regulation of C-C chemokine receptor CCR7 signaling pathway; up-regulation of C-C chemokine receptor CCR7 signalling pathway; upregulation of C-C chemokine receptor CCR7 signaling pathway
Parent terms: is a positive regulation of chemokine-mediated signaling pathway; is a regulation of C-C chemokine receptor CCR7 signaling pathway
Regulates: positively regulates C-C chemokine receptor CCR7 signaling pathway
